# nuclear senile cataract

Organism: Xenopus tropicalis
Source: Alliance of Genome Resources disease annotations
Evidence codes: IEA electronic annotation

A senile cataract that is characterized by opacification of the lens nucleus and caused by changes related to aging.

Associated genes (1):
- fto (FTO alpha-ketoglutarate dependent dioxygenase): implicated via orthology, IEA based on FTO (Hsa)

Identifier: DOID:13963
Synonyms: senile nuclear sclerosis
Parent terms: is a senile cataract
